Organism: Mus musculus
Source: Alliance of Genome Resources disease annotations
Evidence codes: IEA electronic annotation

Associated genes (1):
- Ptpn11 (protein tyrosine phosphatase, non-receptor type 11): implicated via orthology, IEA based on PTPN11 (Hsa)

Further genes annotated to more specific terms (5):
Ext1, Pth1r, Ext2, Extl1, Extl3

Disease: chondroma
A cell type benign neoplasm that is a cartilaginous tumor encapsulated with a lobular growing pattern.
Identifier: DOID:2602
Synonyms: central chondroma; chondromas; enchondroma; enchondromas
Parent terms: is a cell type benign neoplasm; is a Connective Tissue Neoplasms
Child terms with annotated genes: Chondromatosis (6); Osteochondroma (6)
